# PMC6151027-12864 2018 5080 MOESM6 ESM.xlsx-Oxidative Stress Res 51 AR-DEG-Symbol AR

Organism: Homo sapiens
Source: Enrichr library Rummagene transcription factors
Set type: gene sets mined from supplementary tables of open-access papers
Resource: https://rummagene.com/

Genes (53):
ABCC4 ACTB AKR1A1 ATF4 CAT CBR1 CCT7 CYP2R1 CYP2U1 DNAJA1 DNAJA4 DNAJB11 DNAJB6 DNAJB9 DNAJC10 DNAJC11 DNAJC12 DNAJC18 DNAJC21 DNAJC9 FGFR2 FGFR3 FKBP5 GAB1 GCLC
GCLM GRB2 GSTK1 GSTO1 HERPUD1 HMOX1 HSP90AA1 HSP90AA4P HSP90AB1 HSP90AB3P KRAS MAP2K1 MAP2K2 MAP3K5 MAPK14 MGST3 PIK3CG PIK3R1 PIK3R4 PRDX1 PRKCE PRKD3 PTPN11 RBX1 SOD3
UBE2K USP14 VCP

Study: PMC6151027
